Hemorrhage of the eye
Homo sapiens, Human Phenotype Ontology gene annotations

Bleeding from vessels of the various tissues of the eye.

Identifier: HP:0011885
Synonyms: Bleeding from the eye; Haemorrhage of the eye
Parent terms: is a Internal hemorrhage; is a Abnormal eye physiology
Child terms with annotated genes: Retinal hemorrhage (33); Vitreous hemorrhage (14); Hyphema (3); Choroid hemorrhage (1); Subconjunctival hemorrhage (2)

Genes with this phenotype in their diseases (4):
- ATOH7 (atonal bHLH transcription factor 7): Persistent hyperplastic primary vitreous (ORPHA:91495, occasional)
- FCGR2C (Fc gamma receptor IIc (gene/pseudogene)): Immune thrombocytopenia (ORPHA:3002, very rare)
- FZD4 (frizzled class receptor 4): Persistent hyperplastic primary vitreous (ORPHA:91495, occasional)
- NDP (norrin cystine knot growth factor NDP): Persistent hyperplastic primary vitreous (ORPHA:91495, occasional)

Further genes annotated to more specific terms (49):
- ABCC6 (ATP binding cassette subfamily C member 6)
- APOE (apolipoprotein E)
- ARPC1B (actin related protein 2/3 complex subunit 1B)
- ATP6V0A2 (ATPase H+ transporting V0 subunit a2)
- ATP6V1A (ATPase H+ transporting V1 subunit A)
- ATP6V1E1 (ATPase H+ transporting V1 subunit E1)
- BEST1 (bestrophin 1)
- CAPN5 (calpain 5)
- CFH (complement factor H)
- CFHR1 (complement factor H related 1)
- CFHR3 (complement factor H related 3)
- CFI (complement factor I)
- COL4A1 (collagen type IV alpha 1 chain)
- COL4A3 (collagen type IV alpha 3 chain)
- COL4A4 (collagen type IV alpha 4 chain)
- COL4A5 (collagen type IV alpha 5 chain)
- CTNNB1 (catenin beta 1)
- DNM2 (dynamin 2)
- DST (dystonin)
- EFEMP1 (EGF-like fibulin extracellular matrix protein 1)
- ENPP1 (ectonucleotide pyrophosphatase/phosphodiesterase 1)
- ERCC6 (ERCC excision repair 6, chromatin remodeling factor)
- ERCC8 (ERCC excision repair 8, CSA ubiquitin ligase complex subunit)
- ESAM (endothelial cell adhesion molecule)
- GCDH (glutaryl-CoA dehydrogenase)
- HBB (hemoglobin subunit beta)
- HMCN1 (hemicentin 1)
- HYAL2 (hyaluronidase 2)
- IFNG (interferon gamma)
- IKBKG (inhibitor of nuclear factor kappa B kinase regulatory subunit gamma)
- LAMB2 (laminin subunit beta 2)
- LRP5 (LDL receptor related protein 5)
- MYD88 (MYD88 innate immune signal transduction adaptor)
- PRF1 (perforin 1)
- PROC (protein C, inactivator of coagulation factors Va and VIIIa)
- RANBP2 (RAN binding protein 2)
- RB1 (RB transcriptional corepressor 1)
- RS1 (retinoschisin 1)
- SBDS (SBDS ribosome maturation factor)
- SMC5 (structural maintenance of chromosomes 5)
- TERC (telomerase RNA component)
- TERT (telomerase reverse transcriptase)
- TNXB (tenascin XB)
- TREX1 (three prime repair exonuclease 1)
- TSPAN12 (tetraspanin 12)
- XYLT1 (xylosyltransferase 1)
- XYLT2 (xylosyltransferase 2)
- ZEB2 (zinc finger E-box binding homeobox 2)
- ZNF408 (zinc finger protein 408)
